Organism: Homo sapiens
Source: Harmonizome dataset CTD Gene-Disease Associations
Set type: disease
Association: gene-disease associations by manual literature curation
Measurement: association by literature curation

Genes (8):
- SLC22A9 (solute carrier family 22 member 9)
- REN (renin)
- SLC22A7 (solute carrier family 22 member 7)
- AGT (angiotensinogen)
- ACE (angiotensin I converting enzyme)
- SLC22A11 (solute carrier family 22 member 11)
- CCN2 (cellular communication network factor 2)
- FASLG (Fas ligand)

Set: Oligohydramnios
A placenta disease that is characterized by a deficiency of amniotic fluid sometimes resulting in an embryonic defect through adherence between embryo and amnion. (Human Disease Ontology, DOID_12215)
Link: http://ctdbase.org/detail.go?type=disease&acc=MESH:D016104
